Organism: Saccharomyces cerevisiae S288C
Source: Gene Ontology annotations
Aspect: molecular function
Evidence codes: IBA biological aspect of ancestor; IDA direct assay; IEA electronic annotation; IMP mutant phenotype

Genes annotated directly (9):
- PAN3: enables, IDA PMID:24872509; IMP PMID:24872509; IBA
- TPA1 (oxidative DNA demethylase): enables, IDA PMID:20040577
- MTR4 (ATP-dependent RNA helicase MTR4): enables, IDA PMID:18096702
- MIP6 (Mip6p): enables, IBA
- PES4 (Pes4p): enables, IBA
- NAB2 (mRNA-binding protein NAB2): enables, IDA PMID:17630287; IEA; IBA
- PAB1 (polyadenylate-binding protein): enables, IDA PMID:9193001; IMP PMID:9193001; IBA
- SGN1 (Sgn1p): enables, IDA PMID:10764794; IBA
- NPL3 (mRNA-binding protein NPL3): enables, IDA PMID:7962083

GO term: poly(A) binding
Binding to a sequence of adenylyl residues in an RNA molecule, such as the poly(A) tail, a sequence of adenylyl residues at the 3' end of eukaryotic mRNA.
Identifier: GO:0008143
Synonyms: poly(A) binding, within an RNA molecule; poly(rA) binding; poly-A binding; polyadenylate binding
Parent terms: is a poly-purine tract binding
